# chitin catabolic process

Organism: Saccharomyces cerevisiae S288C
Source: Gene Ontology annotations
Aspect: biological process
Evidence codes: IBA biological aspect of ancestor; IDA direct assay; IEA electronic annotation; IMP mutant phenotype

The chemical reactions and pathways resulting in the breakdown of chitin, a linear polysaccharide consisting of beta-(1->4)-linked N-acetyl-D-glucosamine residues.

Genes annotated directly (4):
- CTS2 (putative chitinase): involved in, IBA
- CHS5 (Chs5p): involved in, IMP PMID:9111317
- CDA2 (chitin deacetylase CDA2): involved in, IDA PMID:11812231
- CTS1 (chitinase): involved in, IEA

Identifier: GO:0006032
Synonyms: beta-1,4-linked N-acetylglucosamine catabolic process; beta-1,4-linked N-acetylglucosamine catabolism; chitin breakdown; chitin catabolism; chitin degradation
Parent terms: is a aminoglycan catabolic process; is a chitin metabolic process; is a glucosamine-containing compound catabolic process
